Gene set: U1 snRNP (GO:0005685)
Species: Caenorhabditis elegans
Database: WormEnrichr library Coexpression Predicted GO Cellular Component 2018
Set type: genes predicted for the term from their co-expression with genes already linked to it

Genes (128):
adbp-1 apc-11 arv-1 asd-1 ash-2 baf-1 bir-1 brc-1 bub-3 bud-31 C27H6.8 cdc-73 cdl-1 cdt-1 ceh-21 ceh-39 chaf-1 cir-1 cks-1 copz-1 cox-5A cpf-2 crn-1 csc-1 csn-5
cyb-1 cyn-11 dib-1 dlc-1 dnj-23 dnj-30 dpff-1 dpy-30 dss-1 dyrb-1 elb-1 elof-1 eme-1 F33H2.3 F45H10.2 F54E7.9 fndc-1 glb-26 grp-1 hel-1 his-72 hlh-2 hpl-2 hrpa-1 hsb-1
htz-1 kbp-2 kbp-3 kbp-4 kin-10 knl-3 lgg-1 lido-9 lin-37 lin-54 lmp-1 lsm-1 lsm-3 lsm-4 lsm-5 lsm-6 mdf-2 mdt-18 memb-1 mis-12 mog-2 mog-3 mrg-1 ned-8 orc-2
phip-1 pmlr-1 pola-1 ran-1 rbm-22 rbx-1 repo-1 rfc-3 rnp-2 rnp-3 rnp-7 rpb-10 rpb-11 rpb-12 rpb-5 rpb-6 rpb-7 rpb-8 rsp-2 rsp-3 rsp-4 rsp-6 rsp-8 set-1 sex-1
sftb-2 sftb-6 smo-1 smu-2 snfc-5 snr-1 snr-2 snr-3 snr-4 snr-5 snr-6 snrp-3 snu-13 spcs-2 T01C3.2 T07F10.3 T19H12.2 taf-10 tass-1 tipn-1 top-1 uaf-2 ubc-16 ung-1 W09G3.8
wdr-46 Y48A6B.3 ZK856.11
